GO term: calcium-dependent protein serine/threonine phosphatase activity
Species: Schizosaccharomyces pombe
Database: Gene Ontology annotations
Description: Catalysis of the reactions: protein serine phosphate + H2O = protein serine + phosphate; and protein threonine phosphate + H2O = protein threonine + phosphate. These reactions require the presence of calcium ions.
Identifier: GO:0004723
Synonyms: calcium-dependent protein serine/threonine phosphatase, intrinsic catalyst activity
Parent terms: is a protein serine/threonine phosphatase activity
Child terms with annotated genes: calmodulin-dependent protein phosphatase activity (1)
Aspect: molecular function
Evidence codes: IMP mutant phenotype

Genes annotated directly (1):
- ppb1 (calcium-dependent serine/threonine protein phosphatase calcineurin catalytic subunit Ppb1): enables, IMP (has input prz1; part of cellular response to calcium ion) PMID:25081204
